Organism: Homo sapiens
Source: Harmonizome dataset DepMap CRISPR Gene Dependency
Set type: cell line
Association: gene-cell line associations by sensitivity of cell line to gene knockdown
Measurement: relative cell proliferation

Genes (670):
AHCYL2, MAFB, ARPC1A, FGFR3, ZBTB38, SLC38A5, RAB9A, GADD45B, STMN1, GRIPAP1, BICRA, TCF12, MAP3K4, ZNF592, CTBP1, PDCD10, GFI1, C2orf80, PRDM1, KRIT1, HMG20B, GLIS2, SERPINA9, ZMIZ2, PDCD2L,
ING2, BAMBI, TMEM121, ALG9, MLLT3, CCM2, TCF3, PIM2, RAB14, PGLYRP4, FNIP1, IFT27, GATAD2B, BRD9, SNX27, ATP8B2, CHD7, ADIPOR2, RNF212, RHOBTB3, IKZF1, ARHGAP45, SPHK2, CRIP2, IRF2,
IGSF9, SMAD7, GBA1, HNRNPUL1, OAZ1, CCL13, BMI1, ARID3B, CTDSP1, BLOC1S5, LCE3B, SUV39H1, ARHGEF35, GAS6, POU2AF1, METTL13, DNAJC7, CDYL, THAP4, BLTP3B, SPATA2L, MUC1, RNF44, MED13L, CSRNP1,
ZNF800, BCL11A, PLAGL2, FBXW2, ZNF672, ROCK1, TOR1B, LRP8, SGPL1, DGAT1, POLM, CUX1, OR2M7, DDX39A, PLEKHO2, IRS1, ALG12, GSS, VPS9D1, FLVCR1, AFF1, ZMYND11, DOK3, LCE3C, UBALD2,
CCND2, SERTAD2, DNASE1, UNC79, CORO7, MSL2, ANGEL2, ARHGAP30, MAPK6, WDR20, GPR132, CLPSL1, SPIRE2, XPO4, EBI3, ZNF281, SLC25A42, NOXRED1, TRAP1, CDK5RAP2, MAPKAPK5, HP1BP3, STEAP3, NTMT2, ZNRF1,
IRF4, TAOK1, VDAC2, ATRX, SLC25A22, CPLX2, TMOD3, ITLN2, IGF2BP3, USP11, AHNAK2, LRRC74A, C1orf21, ARHGAP1, MAPK14, ARRB2, SLC25A4, MED13, AHSA1, PRR14, LRPAP1, SMYD4, CCDC47, DPH5, GCLC,
REEP4, TMEM222, RING1, CLDN6, NCBP3, RP9, SUPT7L, SUSD3, HTT, FRS2, CREBBP, ZNF581, RUNX1, SDR42E1, FICD, ARL6IP6, RTL8C, KREMEN2, CDC50A, AIP, ASB7, LYSET, PHF21A, PGLS, GLP2R,
USF1, JAGN1, C4orf46, BICDL2, DGKQ, C11orf58, EML1, DPEP1, NUDT14, DOT1L, TMEM80, TOP2B, GUCY1B1, HTR1D, CLPTM1, COMMD1, MPDU1, DBNDD1, CUL4A, LRP10, ANKLE1, TXNDC5, ALG3, CBX3, OR52N4,
METTL25B, HUS1B, MLLT10, CLK3, IFRD2, TANC1, SUPT20H, OR1K1, RTP5, P4HB, SLCO5A1, HID1, WASHC5, TSACC, TUBB3, C22orf31, BRPF3, ARMCX6, SLC9A3, ATP2C1, UBALD1, DNAJB1, DNAL1, MTMR1, TRMT1,
PFKFB3, HS3ST6, TYW2, ARID3A, THRA, SLTM, DENND1B, PPP4R4, BLOC1S4, PRAMEF14, LARP4B, FCRL3, OR2T8, PPCDC, OR52E2, TRPV4, MTFR1, LRRC46, RFX5, USP25, TBC1D5, METTL26, GCNT3, TSPYL6, GBX1,
VAC14, HCAR1, AP3B1, CR1L, KDM4B, PLD6, PROSER1, KRTCAP2, CLIC6, IL6R, APPBP2, LCE3A, ELF2, HADHA, GALNT9, SAP30, ZNF692, YWHAQ, ZNF619, F7, TENT4B, AARSD1, CNEP1R1, THBS3, GUCY2F,
KDM5C, ZNF200, ZNF425, CDK10, CDK5RAP3, PLEKHN1, SPAST, SMARCD1, APOA2, PUS10, ZNF625, ASPM, EVI5, ZNF18, INF2, MOB3A, CCDC22, EIF3K, DPY19L1, LEMD3, FSCN2, CHRNB4, SLC50A1, VRTN, TIPE3,
VIPAS39, IFNA1, PIANP, ZFP1, PRKAR1A, PRR32, PUM3, TAF11, ANO10, TUBA3E, YWHAB, MTMR14, CPOX, ODR4, BDNF, ZNF580, MIB1, KDM4A, MED23, TLE3, UROS, UBE2D4, UBE4B, CALHM2, WDR86,
LYPD3, AK2, RBM3, BRWD1, CLK1, CASKIN1, DPM1, SCLY, KDM4C, ZNF398, GCLM, OAT, POU2F1, RGL3, KDSR, CPZ, PRRT4, FAM204A, ABLIM3, SPATA33, ZNF783, SH3BP2, TRIM28, ZNF746, MBNL1,
CHURC1, RBMS2, PAQR4, ZMYND19, LAMTOR1, GPR179, ZNF276, LRRC14, NBL1, HECTD3, ZNF740, RUNX2, GLS, CDR2, PBRM1, MANF, EPHB6, TMEM62, CBFB, APPL2, SSC5D, CASTOR1, ALKBH2, EPS15L1, PER2,
FAM161A, EMID1, TGFBRAP1, RANBP3, CTNNBIP1, S1PR4, OR2V2, PRDX2, ZBED4, TWSG1, QSOX1, MIER3, VWCE, DAW1, OR1F1, HPS4, DIS3L, EIF3L, UGT1A4, PHF10, OR7G2, BRME1, SAFB2, L3MBTL3, SYNE3,
BAG5, FNDC8, FURIN, CPN2, ELF1, MED15, SOWAHB, RAB40C, NT5DC3, KCTD5, ZBTB2, OR56B1, HNF1B, SPANXN5, SOS1, RAB26, DAXX, ZNF185, RPH3A, OR9G1, ALS2CL, WDFY2, OR2T5, GDPD3, PGLYRP3,
SLC5A3, ZNF333, SLC25A17, AOC2, OR56A1, HJV, CITED2, UNK, OR4D1, PRDX3, VANGL2, FHIP1A, FKBP2, ZNF142, C19orf73, URGCP, EFNA4, SERPINA12, SLC12A7, PDE6B, MED16, TMEM161A, TBX19, DUSP23, TNFRSF12A,
OR2G6, RHOT1, AHR, RCSD1, POLD4, RCC2, CNGA2, NFKB1, GABRE, B3GNT2, USP3, C5orf63, PIK3IP1, TRMT1L, DRC4, TLDC2, FCRLB, R3HCC1L, IGSF8, SS18, GARIN1A, DIDO1, WDR83OS, ANKS6, MTF2,
LENG9, CHRM2, RPL41, BATF, TMEM216, GOLGA6B, CBR4, ZNF835, PCGF1, KLHDC10, PPIL6, COMMD10, PITX1, SRRD, VPS50, BGLAP, LACTB, PSME3, CLBA1, RNF166, SHE, PDZK1, YIPF5, TADA2B, CEP170B,
AAMDC, CLIP1, SMARCD2, HPSE, UBTD2, CRH, SIK2, OR5V1, GAGE12H, CCNC, TOMM40L, HMOX2, RSF1, ZNF638, ZFYVE26, H2BC17, RND2, OAS1, FRG2B, ABCB8, DENND11, SERPINA1, NUDT11, TRIM46, AEBP1,
RNF151, DBNL, DPH2, CHKA, PRKCQ, H2BC7, COMMD3, ZFP57, KDM3B, GSTT2B, FLCN, TMSB15A, MAP9, HDAC2, ARMC9, C17orf67, HNRNPD, KCNJ3, IFNA21, FLNC, KCNAB2, SLC6A8, CIBAR2, ARL8B, ITGA6,
ATXN7, STK11, MTMR4, ZMYND8, RHPN1, STK25, CHAMP1, VPS26A, C14orf180, SULF1, SYT11, SKIC3, UNG, SLC25A10, OR13F1, TNFAIP1, SETD1B, NMNAT1, DNMT3A, CATSPER4, ANKRD16, GLMN, MYH3, ZNF180, AMZ1,
FOXK1, TMED8, PRLH, PRKAB2, GARIN4, ANXA13, TFAP4, S100A12, IZUMO4, RNF222, FKBP1A, SEMA4A, OSER1, CBY3, TNFRSF10C, KCNH8, ZNF683, CPN1, TSKS, HDC, PAGE4, CYB5R2, HK2, APH1B, ANKFY1,
ATXN7L3, TLE2, ATPSCKMT, VTA1, PGAP1, DAND5, FBXO2, TMEM129, ZNF584, FAM228A, NEUROD2, FRMD1, KLF13, DPH1, ZC3H10, OR2M4, DIO3, FKBP9, LTBP2, MAP4K2, FAM193B, DECR2, HSP90AA1, TAF13, HPS6,
USP22, CCDC93, UFSP2, PURA, TH, FBXO21, PHC3, COMMD7, PRAMEF20, OR2H2, ESPNL, PMM2, TAF5L, SCUBE3, DPH7, DUOXA1, NES, OR51I1, HCFC1R1, SERTAD1, UBE2V2, SRARP, FLT4, CCDC88B, ZNF287,
CLRN1, USP43, MRGPRE, RHBDL1, TNIP2, SPTB, MYLK4, MICAL1, ERG28, NSD3, PRSS27, TLE6, RAD23A, CNBP, PITPNM2, TMEM59L, PRAF2, ST3GAL1, MATCAP2, STON1

Gene set: OPM2
Plasma Cell Myeloma cell line (Cancer Dependency Map)
Link: https://depmap.org/portal/cell_line/ACH-000024
